regulation of cell division
Rattus norvegicus, Gene Ontology annotations

Any process that modulates the frequency, rate or extent of the physical partitioning and separation of a cell into daughter cells.

Identifier: GO:0051302
Parent terms: is a regulation of cellular process
Regulates: regulates cell division
Child terms with annotated genes: regulation of asymmetric cell division (6); regulation of epidermal cell division (3); regulation of cytokinesis (90); positive regulation of cell division (54); negative regulation of cell division (16); regulation of stem cell division (18)
Aspect: biological process
Evidence codes: IBA biological aspect of ancestor; IEA electronic annotation; ISO sequence orthology; ISS sequence or structural similarity

Genes annotated directly (7):
- Cib1 (calcium and integrin binding 1): involved in, ISS; ISO
- Zbtb18 (zinc finger and BTB domain containing 18): acts upstream of or within, ISO
- Kif18b (kinesin family member 18B): involved in, ISS; IEA; ISO
- Plk3 (polo-like kinase 3): involved in, ISS; IEA; ISO
- Dll1 (delta like canonical Notch ligand 1): involved in, ISS; ISO
- Fsd1 (fibronectin type III and SPRY domain containing 1): involved in, IBA; IEA; ISO
- Rack1 (receptor for activated C kinase 1): involved in, ISS

Genes annotated directly: involved in, ISO (5):
Efhc1 Nlrp5 Ooep Tle6 Wdr5

Genes annotated directly: involved in, IEA; ISO (9):
- Dr1 (down-regulator of transcription 1)
- Kat14 (lysine acetyltransferase 14)
- Kat2a (lysine acetyltransferase 2A)
- Mbip (MAP3K12 binding inhibitory protein 1)
- Sgf29 (SAGA complex associated factor 29)
- Tada2a (transcriptional adaptor 2A)
- Tada3 (transcriptional adaptor 3)
- Yeats2 (YEATS domain containing 2)
- Zzz3 (zinc finger, ZZ-type containing 3)

Further genes annotated to more specific terms (131):
- Ahctf1 (AT hook containing transcription factor 1)
- Ankrd53 (ankyrin repeat domain 53)
- Apc (APC regulator of WNT signaling pathway)
- Arf6 (ARF GTPase 6)
- Aspm (assembly factor for spindle microtubules)
- Atxn10 (ataxin 10)
- Aurka (aurora kinase A)
- Aurkb (aurora kinase B)
- Aurkc (aurora kinase C)
- Bbs4 (Bardet-Biedl syndrome 4)
- Bcl2l1 (Bcl2-like 1)
- Becn1 (beclin 1)
- Birc6 (baculoviral IAP repeat-containing 6)
- Blm (BLM RecQ like helicase)
- Brca2 (BRCA2, DNA repair associated)
- Calm1 (calmodulin 1)
- Calm2 (calmodulin 2)
- Calm3 (calmodulin 3)
- Ccdc66 (coiled-coil domain containing 66)
- Ccp110 (centriolar coiled-coil protein 110)
- Cdc14a (cell division cycle 14A)
- Cdc25b (cell division cycle 25B)
- Cdc42 (cell division cycle 42)
- Cdc6 (cell division cycle 6)
- Cdk2ap2 (cyclin-dependent kinase 2 associated protein 2)
- Cenpv (centromere protein V)
- Cetn2 (centrin 2)
- Chmp3 (charged multivesicular body protein 3)
- Chmp4c (charged multivesicular body protein 4C)
- Cit (citron rho-interacting serine/threonine kinase)
- Cspp1 (centrosome and spindle pole associated protein 1)
- Cul3 (cullin 3)
- Cxcr5 (C-X-C motif chemokine receptor 5)
- Drd2 (dopamine receptor D2)
- Drd3 (dopamine receptor D3)
- E2f7 (E2F transcription factor 7)
- E2f8 (E2F transcription factor 8)
- Ect2 (epithelial cell transforming 2)
- Entr1 (endosome associated trafficking regulator 1)
- Entr1l1 (endosome associated trafficking regulator 1 like 1)
- Entr1l2 (endosome associated trafficking regulator 1 like 2)
- Entr1l3 (endosome associated trafficking regulator 1 like 3)
- Esrrb (estrogen-related receptor beta)
- Evi2b (ecotropic viral integration site 2B)
- Exoc7 (exocyst complex component 7)
- Fgf1 (fibroblast growth factor 1)
- Fgfr2 (fibroblast growth factor receptor 2)
- Gipc1 (GIPC PDZ domain containing family, member 1)
- Git1 (GIT ArfGAP 1)
- Gpr15lg (G protein-coupled receptor 15 ligand)
- Hdgf (heparin binding growth factor)
- Hoxc4 (homeo box C4)
- Htr2b (5-hydroxytryptamine receptor 2B)
- Igf1r (insulin-like growth factor 1 receptor)
- Insc (INSC, spindle orientation adaptor protein)
- Intu (inturned planar cell polarity protein)
- Kdf1 (keratinocyte differentiation factor 1)
- Kif13a (kinesin family member 13A)
- Kif14 (kinesin family member 14)
- Kif20a (kinesin family member 20A)
- Kif20b (kinesin family member 20B)
- Kif23 (kinesin family member 23)
- Kif3b (kinesin family member 3B)
- Klhl13 (kelch-like family member 13)
- Klhl21 (kelch-like family member 21)
- Klhl9 (kelch-like family member 9)
- Lbh (LBH regulator of WNT signaling pathway)
- Map10 (microtubule-associated protein 10)
- Map9 (microtubule-associated protein 9)
- Men1 (menin 1)
- Mir145 (microRNA 145)
- Mllt3 (MLLT3, super elongation complex subunit)
- Mpl (MPL proto-oncogene, thrombopoietin receptor)
- Mrgprx2 (MAS related GPR family member X2)
- Myc (MYC proto-oncogene, bHLH transcription factor)
- Myo19 (myosin XIX)
- Nanog (Nanog homeobox)
- Nap1l2 (nucleosome assembly protein 1-like 2)
- Ncoa3 (nuclear receptor coactivator 3)
- Nkx3-1 (NK3 homeobox 1)
- Nme4 (NME/NM23 nucleoside diphosphate kinase 4)
- Nup62 (nucleoporin 62)
- Opn1mw (opsin 1, medium wave sensitive)
- Or1a1b (olfactory receptor family 1 subfamily A member 1B)
- Osgin1 (oxidative stress induced growth inhibitor 1)
- Pax6 (paired box 6)
- Pdxp (pyridoxal phosphatase)
- Pik3c3 (phosphatidylinositol 3-kinase, catalytic subunit type 3)
- Pik3r4 (phosphoinositide-3-kinase, regulatory subunit 4)
- Pin1 (peptidylprolyl cis/trans isomerase, NIMA-interacting 1)
- Pkn2 (protein kinase N2)
- Pkp4 (plakophilin 4)
- Plk1 (polo-like kinase 1)
- Poldip2 (DNA polymerase delta interacting protein 2)
- Potec (POTE ankyrin domain family, member C)
- Pou5f1 (POU class 5 homeobox 1)
- Prc1 (protein regulator of cytokinesis 1)
- Prdm15 (PR/SET domain 15)
- Prkce (protein kinase C, epsilon)
- Ptch1 (patched 1)
- Rab11a (RAB11a, member RAS oncogene family)
- Rab11fip3 (RAB11 family interacting protein 3)
- Rab11fip4 (RAB11 family interacting protein 4)
- Racgap1 (Rac GTPase-activating protein 1)
- Rhoa (ras homolog family member A)
- Rxfp3 (relaxin family peptide receptor 3)
- Setd2 (SET domain containing 2, histone lysine methyltransferase)
- Sfn (stratifin)
- Sfrp2 (secreted frizzled-related protein 2)
- Sh3glb1 (SH3 domain -containing GRB2-like endophilin B1)
- Shh (sonic hedgehog signaling molecule)
- Sirt2 (sirtuin 2)
- Smyd5 (SMYD family member 5)
- Sox17 (SRY-box transcription factor 17)
- Spast (spastin)
- Sstr5 (somatostatin receptor 5)
- Susd2 (sushi domain containing 2)
- Tal1 (TAL bHLH transcription factor 1, erythroid differentiation factor)
- Tas1r2 (taste 1 receptor member 2)
- Tas2r121 (taste receptor, type 2, member 121)
- Tex14 (testis expressed 14, intercellular bridge forming factor)
- Thoc5 (THO complex subunit 5)
- Tp63 (tumor protein p63)
- Txnip (thioredoxin interacting protein)
- Uvrag (UV radiation resistance associated)
- Vps4a (vacuolar protein sorting 4 homolog A)
- Wnk1 (WNK lysine deficient protein kinase 1)
- Wnt9b (Wnt family member 9B)
- Yme1l1 (YME1-like 1 ATPase)
- Zfyve19 (zinc finger FYVE-type containing 19)
- Zfyve26 (zinc finger FYVE-type containing 26)
